# MBNL1-AS1 (MBNL1 antisense RNA 1)

Organism: Homo sapiens
Source: LncTarD

Positively regulated targets (4):
- FOXO1 (forkhead box O1): Urinary bladder cancer, ceRNA(miR-135a-6p), cell proliferation(+);apoptosis process(-); PMID 31769229
- MYL9 (myosin light chain 9): Colon cancer, ceRNA(miR-412-3p), cell proliferation(+);cell migration(+);cell invasion(+);apoptosis process(-); PMID 31255531
- PHLPP2 (PH domain and leucine rich repeat protein phosphatase 2): Urinary bladder cancer, ceRNA(miR-135a-5p), cell proliferation(+);apoptosis process(-); PMID 31769229
- TGFBR2 (transforming growth factor beta receptor 2): Non-small cell lung cancer, ceRNA(miR-301b-3p), chemosensitivity(-);cell proliferation(+);cell migration(+);cell invasion(+); PMID 31113460

Negatively regulated targets (1):
- miR-135a-5p: Lung cancer, sponge, tumorigenesis(+); PMID 32092823
